Organism: Homo sapiens
Source: Human Phenotype Ontology gene annotations

Genes with this phenotype in their diseases (19):
- FBXL4 (F-box and leucine rich repeat protein 4): mitochondrial DNA depletion syndrome 13 (OMIM:615471, 6/48)
- LETM1 (leucine zipper and EF-hand containing transmembrane protein 1): Wolf-Hirschhorn syndrome (OMIM:194190)
- PDHB (pyruvate dehydrogenase E1 subunit beta): Pyruvate dehydrogenase E1-beta deficiency (ORPHA:255138, occasional)
- FGFRL1 (fibroblast growth factor receptor like 1): Wolf-Hirschhorn syndrome (OMIM:194190)
- PDHX (pyruvate dehydrogenase complex component X): Pyruvate dehydrogenase E3-binding protein deficiency (ORPHA:255182, occasional)
- FBXO22 (F-box protein 22): Tayoun-Maawali syndrome (OMIM:621184, 1/4)
- GFAP (glial fibrillary acidic protein): Alexander disease type II (ORPHA:363722, frequent)
- ODC1 (ornithine decarboxylase 1): neurodevelopmental disorder with alopecia and brain abnormalities (OMIM:619075, 1/1); Global developmental delay-alopecia-macrocephaly-facial dysmorphism-structural brain anomalies syndrome (ORPHA:544488, occasional)
- OCRL (OCRL inositol polyphosphate-5-phosphatase): oculocerebrorenal syndrome (OMIM:309000)
- MAU2 (MAU2 sister chromatid cohesion factor): Cornelia de Lange syndrome 7 (OMIM:621570, 2/12)
- WHCR (Wolf-Hirschhorn syndrome): Wolf-Hirschhorn syndrome (OMIM:194190)
- ESAM (endothelial cell adhesion molecule): neurodevelopmental disorder with intracranial hemorrhage, seizures, and spasticity (OMIM:620371, 1/1)
- UQCC3 (ubiquinol-cytochrome c reductase complex assembly factor 3): mitochondrial complex III deficiency nuclear type 9 (OMIM:616111, 1/1)
- NSD2 (nuclear receptor binding SET domain protein 2): Wolf-Hirschhorn syndrome (OMIM:194190)
- PLAA (phospholipase A2 activating protein): neurodevelopmental disorder with progressive microcephaly, spasticity, and brain anomalies (OMIM:617527, 1/1)
- CTBP1 (C-terminal binding protein 1): Wolf-Hirschhorn syndrome (OMIM:194190)
- FARSA (phenylalanyl-tRNA synthetase subunit alpha): Rajab interstitial lung disease with brain calcifications 2 (OMIM:619013, 1/1)
- LIPT2 (lipoyl(octanoyl) transferase 2): encephalopathy, neonatal severe, with lactic acidosis and brain abnormalities (OMIM:617668, 2/3)
- CPLX1 (complexin 1): Wolf-Hirschhorn syndrome (OMIM:194190)

Phenotype: Periventricular cysts
Identifier: HP:0007109
Parent terms: is a Abnormal periventricular white matter morphology; is a Intracranial cystic lesion
